NFKB1 (Homo sapiens): relations recorded in MSigDB transcription factor motif sets

NFKB1 has its expression controlled by ETS2; IRF8; ZEB1.